# MIS18BP1

Organism: Homo sapiens
Source: miEAA, miRTarBase mature

microRNAs (13):
- hsa-miR-3908
- hsa-miR-192-5p
- hsa-miR-421
- hsa-miR-1184
- hsa-miR-3605-5p
- hsa-miR-1185-5p
- hsa-miR-107
- hsa-miR-320e
- hsa-miR-103a-3p
- hsa-miR-215-5p
- hsa-miR-3145-3p
- hsa-miR-22-3p
- hsa-miR-3679-5p
